# mTOR/MTOR

Organism: Homo sapiens
Source: PTMsigDB
Category: kinase substrate sites curated by PhosphoSitePlus

Substrates and sites (60):
- PRKN (parkin RBR E3 ubiquitin protein ligase): S127
- RPS6KB1 (ribosomal protein S6 kinase B1): T412; S394; S434; T389
- MYC (MYC proto-oncogene, bHLH transcription factor): S62
- IRS1 (insulin receptor substrate 1): S636; S639
- WNK1 (WNK lysine deficient protein kinase 1): S2032
- ELP1 (elongator acetyltransferase complex subunit 1): S1174
- MKNK2 (MAPK interacting serine/threonine kinase 2): S74
- SGK1 (serum/glucocorticoid regulated kinase 1): S422
- HSF1 (heat shock transcription factor 1): S303; S326
- RRAGC (Ras related GTP binding C): S21; T394
- ISCU (iron-sulfur cluster assembly enzyme): S14
- RUBCNL (rubicon like autophagy enhancer): S157
- BAG3 (BAG cochaperone 3): T285; S289
- TFEB (transcription factor EB): S122; S211
- AMOTL2 (angiomotin like 2): S759
- AKT1 (AKT serine/threonine kinase 1): S473; T450
- RPTOR (regulatory associated protein of MTOR complex 1): S859; S863
- EIF4EBP1 (eukaryotic translation initiation factor 4E binding protein 1): S44; S65; T70; T37; T41; T46
- WASHC2A (WASH complex subunit 2A): S700; S704
- BRD9 (bromodomain containing 9): S588
- YAP1 (Yes1 associated transcriptional regulator): S436
- DUSP10 (dual specificity phosphatase 10): S224; S230
- SRRM1 (serine and arginine repetitive matrix 1): T574; T572
- RPS6 (ribosomal protein S6): S236; S235
- RPRD1B (regulation of nuclear pre-mRNA domain containing 1B): S166
- PKN2 (protein kinase N2): T958
- SOD1 (superoxide dismutase 1): T40
- DAP (death associated protein): S51
- APBA3 (amyloid beta precursor protein binding family A member 3): S7; T5
- OXSR1 (oxidative stress responsive kinase 1): S339
- UVRAG (UV radiation resistance associated): S549; S498; S582; S571; S550; S522; S508; S493
- ESR1 (estrogen receptor 1): S104; S118; S106
- MAF1 (MAF1 negative regulator of RNA polymerase III): S60; S75; S68
- GRB10 (growth factor receptor bound protein 10): S476; S428; T155
- PASK (PAS domain containing serine/threonine kinase): T640; S953; S956; T642; S949
- AKT1S1 (AKT1 substrate 1): S183; S221
- MTOR (mechanistic target of rapamycin kinase): S2478; T2473; S2454; S2481; T2474
- LARP6 (La ribonucleoprotein 6, translational regulator): S409; S348
- EEF2K (eukaryotic elongation factor 2 kinase): S72; S74
- ANKRD17 (ankyrin repeat domain 17): S2047; S2045
- AMBRA1 (autophagy and beclin 1 regulator 1): S52
- SLC7A11 (solute carrier family 7 member 11): S26
- DEPTOR (DEP domain containing MTOR interacting protein): T295; S293; S286; S265; S299
- ULK1 (unc-51 like autophagy activating kinase 1): S758; S638
- ZNRF2 (zinc and ring finger 2): S145
- LARP1 (La ribonucleoprotein 1, translational regulator): S774; S766
- PIP4K2C (phosphatidylinositol-5-phosphate 4-kinase type 2 gamma): S328; S324
- SENP3 (SUMO specific peptidase 3): S143; T145; S25; S141; S26; S139; T142
- ZNF768 (zinc finger protein 768): S139
- RRM1 (ribonucleotide reductase catalytic subunit M1): S631
- AR (androgen receptor): S96
- PRKCE (protein kinase C epsilon): T710; S729; T566
- MYCN (MYCN proto-oncogene, bHLH transcription factor): S62
- DNMT1 (DNA methyltransferase 1): S714
- PATL1 (PAT1 homolog 1, processing body mRNA decay factor): S179; S184
- ELL (elongation factor for RNA polymerase II): S309
- UBR4 (ubiquitin protein ligase E3 component n-recognin 4): S2932
- NRBF2 (nuclear receptor binding factor 2): S120; S113
- MAPKAP1 (MAPK associated protein 1): S260
- SRRM2 (serine/arginine repetitive matrix 2): S1318; S1329; S1326
